Ferroptosis suppressors, FerrDb: gene and evidence
Organism: Homo sapiens

HCG18: Ferroptosis was inhibited in Huh7-SR cells, while silencing HCG18 inhibited sorafenib resistance by promoting ferroptosis [HCG18 promotes GPX4, GPX4 inhibits Ferroptosis; validated; PMID 36786348]
HSPA1A: Inhibition of HSP70 activates the ferroptosis pathway [HSPA1A promotes HIF-1α, HIF-1α inhibits Ferroptosis; deduced; PMID 37948404]
HSPA1B: Inhibition of HSP70 activates the ferroptosis pathway [HSPA1B promotes HIF-1α, HIF-1α inhibits Ferroptosis; deduced; PMID 37948404]
HSPA1L: Inhibition of HSP70 activates the ferroptosis pathway [HSPA1L promotes HIF-1α, HIF-1α inhibits Ferroptosis; deduced; PMID 37948404]
HSPA2: Inhibition of HSP70 activates the ferroptosis pathway [HSPA2 promotes HIF-1α, HIF-1α inhibits Ferroptosis; deduced; PMID 37948404]
HSPA4: Inhibition of HSP70 activates the ferroptosis pathway [HSPA4 promotes HIF-1α, HIF-1α inhibits Ferroptosis; deduced; PMID 37948404]
HSPA4L: Inhibition of HSP70 activates the ferroptosis pathway [HSPA4L promotes HIF-1α, HIF-1α inhibits Ferroptosis; deduced; PMID 37948404]
HSPA6: Inhibition of HSP70 activates the ferroptosis pathway [HSPA6 promotes HIF-1α, HIF-1α inhibits Ferroptosis; deduced; PMID 37948404]
HSPA7: Inhibition of HSP70 activates the ferroptosis pathway [HSPA7 promotes HIF-1α, HIF-1α inhibits Ferroptosis; deduced; PMID 37948404]
HSPA9: Inhibition of HSP70 activates the ferroptosis pathway [HSPA9 promotes HIF-1α, HIF-1α inhibits Ferroptosis; deduced; PMID 37948404]
HSPA12A: Inhibition of HSP70 activates the ferroptosis pathway [HSPA12A promotes HIF-1α, HIF-1α inhibits Ferroptosis; deduced; PMID 37948404]
HSPA12B: Inhibition of HSP70 activates the ferroptosis pathway [HSPA12B promotes HIF-1α, HIF-1α inhibits Ferroptosis; deduced; PMID 37948404]
HSPA13: Inhibition of HSP70 activates the ferroptosis pathway [HSPA13 promotes HIF-1α, HIF-1α inhibits Ferroptosis; deduced; PMID 37948404]
HSPA14: Inhibition of HSP70 activates the ferroptosis pathway [HSPA14 promotes HIF-1α, HIF-1α inhibits Ferroptosis; deduced; PMID 37948404]
HSPH1: Inhibition of HSP70 activates the ferroptosis pathway [HSPH1 promotes HIF-1α, HIF-1α inhibits Ferroptosis; deduced; PMID 37948404]
HYOU1: Inhibition of HSP70 activates the ferroptosis pathway [HYOU1 promotes HIF-1α, HIF-1α inhibits Ferroptosis; deduced; PMID 37948404]
MEX3A: MEX3A Mediates p53 Degradation to Suppress Ferroptosis and Facilitate Ovarian Cancer Tumorigenesis [MEX3A inhibits p53, p53 promotes Ferroptosis; validated; PMID 36354374]
FBXL5: In this context, we found that knockdown of FBXL5 in G3BP1 KO cells notably restarted sodium arsenite-induced ferroptosis [FBXL5 inhibits IRP2, IRP2 promotes Ferroptosis; validated; PMID 38118197]
CYP1B1: CYP1B1 inhibits ferroptosis and induces anti-PD-1 resistance by degrading ACSL4 in colorectal cancer [CYP1B1 promotes FBXO10 , FBXO10 inhibits ACSL4, ACSL4 promotes Ferroptosis; validated; PMID 37059712]
UCHL3: UCHL3 inhibits ferroptosis by stabilizing β-catenin and maintains stem-like properties of hepatocellular carcinoma cells [UCHL3 promotes β-catenin, β-catenin inhibits Ferroptosis; validated; PMID 38092274]
DCLK3: These results suggested that DCLK3 may aggravate the malignant progression of GC cells by inhibiting ferroptosis [DCLK3 promotes TCF4, TCF4 inhibits Ferroptosis; validated; PMID 37340227]
MIR1-1: miR-1 Inhibits the Ferroptosis of Chondrocyte by Targeting CX43 and Alleviates Osteoarthritis Progression [MIR1-1 inhibits CX43, CX43 promotes Ferroptosis; validated; PMID 37425490]
MIR1-2: miR-1 Inhibits the Ferroptosis of Chondrocyte by Targeting CX43 and Alleviates Osteoarthritis Progression [MIR1-2 inhibits CX43, CX43 promotes Ferroptosis; validated; PMID 37425490]
CDH4: CDH4 inhibits ferroptosis in oral squamous cell carcinoma cells [CDH4 inhibits Ferroptosis; validated; PMID 37237299]
HTR2B: Neurotransmitter Receptor HTR2B Regulates Lipid Metabolism to Inhibit Ferroptosis in Gastric Cancer [HTR2B promotes (PI3K/Akt/mTOR), (PI3K/Akt/mTOR) promotes HIF1α, HIF1α inhibits Ferroptosis, (PI3K/Akt/mTOR) promotes ABCD1, ABCD1 inhibits Ferroptosis; validated; PMID 38037454]
